# positive regulation of natural killer cell proliferation

Organism: Macaca mulatta
Source: Gene Ontology annotations
Aspect: biological process
Evidence codes: IEA electronic annotation

Any process that activates or increases the frequency, rate or extent of natural killer cell proliferation.

Genes annotated directly: involved in, IEA (4):
IL12B, IL18, IL23A, MAMU-E

Identifier: GO:0032819
Synonyms: positive regulation of NK cell proliferation; up regulation of natural killer cell proliferation; up-regulation of natural killer cell proliferation; upregulation of natural killer cell proliferation
Parent terms: is a positive regulation of natural killer cell activation; is a regulation of natural killer cell proliferation; is a positive regulation of lymphocyte proliferation
Regulates: positively regulates natural killer cell proliferation
